spermatogenic failure 95
Homo sapiens, Rat Genome Database disease ontology annotations

A spermatogenic failure characterized by multiple morphologic abnormalities of the sperm flagella and markedly reduced progressive sperm motility that has material basis in homozygous mutation in the CFAP57 gene on chromosome 1p34.2.

Identifier: DOID:0070594
Synonyms: CFAP57-RELATED DISORDER; SPGF95
Parent terms: is a autosomal recessive disease; is a spermatogenic failure
Evidence codes: IAGP association of genotype and phenotype

Genes annotated directly (1):
- CFAP57 (cilia and flagella associated protein 57): IAGP from OMIM
